Disease: IgG4-related disease
Species: Mus musculus
Database: Rat Genome Database disease ontology annotations
Description: An autoimmune disease that is characterized by tumefactive lesions, a dense lymphoplasmacytic infiltrate rich in IgG4-positive plasma cells, storiform fibrosis, obliterative phlebitis, autoimmune pancreatitis, and sometimes elevated serum IgG4 levels affecting various organs.
Identifier: DOID:0080356
Parent terms: is a autoimmune disease
Evidence codes: IAGP association of genotype and phenotype

Genes annotated directly (1):
- Lat (linker for activation of T cells): IAGP from MouseDO
